GO term: regulation of proteasome assembly
Species: Canis lupus familiaris
Database: Gene Ontology annotations
Description: Any process that modulates the rate, frequency, or extent of the aggregation, arrangement and bonding together of a mature, active proteasome complex.
Identifier: GO:0090364
Parent terms: is a regulation of protein-containing complex assembly
Regulates: regulates proteasome assembly
Aspect: biological process
Evidence codes: IBA biological aspect of ancestor; IEA electronic annotation

Genes annotated directly (1):
- UBLCP1 (ubiquitin like domain containing CTD phosphatase 1): involved in, IEA; IBA
